Organism: Mus musculus
Source: Mouse Genome Informatics, Mammalian Phenotype annotations of single-gene genotypes

Genes whose perturbation gives this phenotype (2):
- Mocos (molybdenum cofactor sulfurase): Mocos<em2(IMPC)Ics>/Mocos<em2(IMPC)Ics> PMID:35372998
- Xdh (xanthine dehydrogenase): Xdh<tm1Fink>/Xdh<tm1Fink> PMID:19667249

Phenotype: increased circulating xanthine level
an increased amount of xanthine in the blood compared to the normal state
Identifier: MP:0031490
Synonyms: hyperxanthinaemia; hyperxanthinemia; increased blood xanthine level
Parent terms: is a abnormal circulating xanthine level
